# regulation of cytoskeleton organization

Organism: Xenopus tropicalis
Source: Gene Ontology annotations
Aspect: biological process
Evidence codes: IBA biological aspect of ancestor

Any process that modulates the frequency, rate or extent of the formation, arrangement of constituent parts, or disassembly of cytoskeletal structures.

Genes annotated directly: involved in, IBA (4):
- spef1 (sperm flagellar 1)
- spata4 (spermatogenesis associated 4)
- taok3 (TAO kinase 3)
- taok1 (TAO kinase 1)

Further genes annotated to more specific terms (214):
abitram, abl1, add1, add2, add3, ankrd53, ap1ar, apc, apc2, arap1, arap2, arap3, arfip1, arfip2, arhgap17, arhgap18, arhgap28, arhgap40, arhgap44, arhgef10, arhgef10l, arhgef15, arhgef16, arhgef19, arhgef26,
arpc5, arpc5l, arpin, asap3, asb2, atat1, avil, baiap2, baiap2l1, baiap2l2, bicd1, bicd2, bicd2l, bmerb1, bora, brk1, camsap1, camsap2, camsap3, capg, capza1, capza2, capzb, carmil1, carmil3,
ccnf, cdc42ep1, cdc42ep2, cdc42ep3, cdc42ep4, cdc42ep5, cdk2ap2, cdk5rap2, cep120, cep70, cit, ckap2, clasp1, clip1, cotl1, cracd, cttn, cyfip1, cyfip2, cyria, cyrib, dbn1, dbnl, drg1, ect2,
efna5, evl, fam107a, fchsd1, fchsd2, fhod1, fhod3, flii, fsd1, gas2l1, gas2l2, gmfb, gmfg, gsk3a, gsk3b, gsn, hax1, hcls1, herc1, hip1, hip1r, inpp5j, itf54, itgb1, kank1,
kank2, kank3, kank4, limch1, limk1, lmod1, lmod2, lmod3, LOC100485322, LOC100485792, LOC100491722, LOC100496020, LOC101730247, LOC101734770, LOC116408406, LOC116412407, LOC733735, map1a, map1b, map1s, map6, mapre1, mapre2, mapre3, mid1,
mlst8, mtpn, mtss1, myo3a, myo3b, naa20, naa80, nat9, nck1, nck2, nes, ngef, obscn, pak1, pak3, pfn1, pfn2, pick1, plekhg2, plekhh2, plk4, ppm1e, ppm1f, ppp1r35, rac2,
rac3, rae1, rcc1, rhoa, rhoa.2, rhobtb1, rhobtb2, rhoc, rhof, rhog, rhog2, rhpn1, rhpn2, rnd1, rnd3, rock1, rock2, rpgr, saxo6, scin, senp6, sh3bp1, siglec15l, ska1, ska3,
slain1, slain2, spast, sptb, sptbn1, sptbn2, sptbn4, ssh1, ssh2, ssh3, stmn1, stmn2, stmn3, stmn4, stmnd1, svil, synpo, synpo2, synpo2l, tbcd, tmod1, tmod2, tmod3, tmod4, tpr,
tpx2, ttn, twf1, twf2, vasp, vil1, vill, wasf1, wasf2, wasf3, washc5, XB5822256, XB5900382, XB5901009

Identifier: GO:0051493
Synonyms: regulation of cytoskeleton organisation
Parent terms: is a regulation of organelle organization
Regulates: regulates cytoskeleton organization
Child terms with annotated genes: regulation of actin cytoskeleton organization (155); negative regulation of cytoskeleton organization (58); positive regulation of cytoskeleton organization (48); regulation of microtubule cytoskeleton organization (52)
